Organism: Rattus norvegicus
Source: Gene Ontology annotations
Aspect: biological process
Evidence codes: IEA electronic annotation; ISO sequence orthology

Genes annotated directly (2):
- Tmed2 (transmembrane p24 trafficking protein 2): acts upstream of or within, ISO
- Amfr (autocrine motility factor receptor): involved in, IEA; ISO

Further genes annotated to more specific terms (7):
- Paqr3 (progestin and adipoQ receptor family member 3)
- Mir96 (microRNA 96)
- Spring1 (SREBF pathway regulator in golgi 1)
- Insig2 (insulin induced gene 2)
- LOC120102490 (insulin-induced gene 1 protein-like)
- Insig1 (insulin induced gene 1)
- Zbtb7b (zinc finger and BTB domain containing 7B)

GO term: regulation of SREBP signaling pathway
Any process that modulates the frequency, rate or extent of the SREBP signaling pathway.
Identifier: GO:2000638
Synonyms: regulation of SREBP-mediated signaling pathway; regulation of SREBP-mediated signalling pathway
Parent terms: is a regulation of cellular response to stress; is a regulation of intracellular signal transduction
Regulates: regulates SREBP signaling pathway
Child terms with annotated genes: negative regulation of SREBP signaling pathway (3); positive regulation of SREBP signaling pathway (4)
